GO term: protein repair
Species: Candida dubliniensis CD36
Database: Gene Ontology annotations
Description: The process of restoring a protein to its original state after damage by such things as oxidation or spontaneous decomposition of residues.
Identifier: GO:0030091
Parent terms: is a protein metabolic process
Aspect: biological process
Evidence codes: IEA electronic annotation

Genes annotated directly (1):
- CD36_00980 (peptide-methionine (R)-S-oxide reductase): acts upstream of or within, IEA
